NCI-H1792
Homo sapiens, Harmonizome dataset COSMIC Cell Line Gene CNV Profiles

disease: adenocarcinoma (lung primary) (Cell Line Ontology, CLO_0008019)

Set type: cell line
Association: gene-cell line associations by copy number variation of gene across cell lines
Measurement: copy number variation by microarray

High copy number (312):
MIR5192, TMEM17, MIR4432, ATXN7L3B, KCNC2, BCL11A, B3GNT2, CCT4, FAM161A, COMMD1, SMUG1, FLJ12825, SANBR, MIR148B, ATP5MC2, SP1, UGP2, LOC100652999, PELI1, AFTPH, LGALSL, COPZ1, CBX5, MIR3198-2, LOC100240734,
VPS54, DEMA1, HOXC5, LOC100132215, TARBP2, HOXC4, HOXC6, AMHR2, PCBP2, OTX1, MIR615, WDPCP, LINC00309, NPFF, NFE2, LOC339803, HOXC8, LOC100240735, ATF7, MIR4778, LINC02381, HNRNPA1, PRR13, MIR4434, MEIS1-AS3,
PEX13, SP7, CALCOCO1, DBIL5P2, AAAS, EHBP1, MAP3K12, MDH1, HOXC9, XPO1, REL, CAPS2, HOXC12, GLIPR1L1, MEIS1, USP34, GLIPR1, PUS10, KRR1, PSMA8, LOC339807, FLJ16124, SNORA70B, LOC400958, SERTAD2,
MMD, GLIPR1L2, HOXC10, SS18, TMEM100, SPRED2, HOXC13, CEP68, PAPOLG, RAB1A, ACTR2, LOC100507377, DCLK2, AHSA2P, SLC1A4, TAF4B, LEMD3, MIR196A2, HOTAIR, HOXC11, LOC375196, OR5AK2, HLF, OR5AK4P, ARHGEF33,
SOS1, MSRB3, PARP8, EIF3B, INTS1, LFNG, MAFK, TMEM184A, NUDT1, MAD1L1, SNX8, MRM2, MICALL2, IQCE, MIR4655, GNA12, PSMG3-AS1, CLEC6A, LINC00937, PSMG3, MIR4648, CLEC4D, TTYH3, AMZ1, ZFAND2A,
LOC401296, BRAT1, ELFN1, TFAMP1, STXBP4, CHST12, UNCX, ADAP1, CHLSN, DNAAF5, INHBC, GET4, COX19, MIR339, GPR146, CYP2W1, SUN1, INHBE, ARHGAP9, GLI1, RBM4, DDIT3, RBM4B, SPTBN2, MARS1,
RBM14-RBM4, MBD6, SYT12, ATP23, LRFN4, PC, TOP6BL, C11orf86, RCE1, DCTN2, RHOD, PPP1CA, ALDH3B2, RAD9A, GRK2, ANKRD13D, POLD4, LOC100506844, LOC100130987, TBC1D10C, SSH3, CLCF1, NUDT8, CORO1B, DOC2GP,
GPR152, CDK2AP2, KDM2A, CABP2, AIP, PTPRCAP, RPS6KB2, ACY3, CABP4, CARNS1, TBX10, TMEM134, PITPNM1, GSTP1, MIR26A2, CTDSP2, EEF1AKMT3, NDUFV1-DT, NDUFV1, DTX3, METTL1, MARCHF9, TSFM, PIP4K2C, CYP27B1,
AVIL, FOXA1, AGAP2-AS1, AGAP2, ARHGEF25, TSPAN31, HEATR5A, CDK4, AKAP6, DTD2, SLC26A10P, B4GALNT1, GPR33, ARHGAP5-AS1, TTC6, ARHGAP5, NUBPL, SLC25A21-AS1, MIPOL1, SLC25A21, ANO1, VRK2, FANCL, CLEC3A, VAT1L,
WWOX, LRBA, OR4A5, OR4C46, ZNF521, TRIM48, OR5T2, OR8U3, OR8J1, OR5M1, OR5M3, OR5M8, AQP4, CHST9, OR5T1, OR5T3, OR5M9, OR5AP2, AQP4-AS1, OR5AR1, OR8K3, OR8K1, KCTD1, OR5M10, OR5M11,
OR8H1, OR4C11, TRIM51HP, OR5D16, A2M-AS1, OR4A16, KLRG1, OR4A15, OR10AG1, OR9G4, OR5W2, OR5D14, OR5D13, OR5D18, EMB, RIMKLB, M6PR, OR5L1, OR9G9, OR7E5P, OR5L2, A2M, PHC1, OR5F1, OR5I1,
OR8U8, LINC00612, TRIM51, A2ML1, OR5J2, MFAP5, OR4C16, CLEC4E, OR8J3, AICDA, CARD11, OR4C15, OR8I2, OR5AS1, OR8K5, CDH2, OR8H2, OR8H3, PDGFA, LOC442497, FLJ44511, PRKAR1B, FAM20C, SNORD81, R3HDM2,
SDK1, FAM86C2P, KIF5A, MIR1206, OS9, NPAS3, MIR1208, MIR1205, MIR1207, LINC02912, MIR1204, PVT1

Low copy number (44):
- ZIC3 (Zic family zinc finger 3)
- LOC339593
- PRNT (prion locus lncRNA, testis expressed)
- PRNP (prion protein (Kanno blood group))
- SLC24A3 (solute carrier family 24 member 3)
- PRND (prion like protein doppel)
- RIN2 (Ras and Rab interactor 2)
- PAX1 (paired box 1)
- LOC100130264
- LINC00652 (long independently transcribed non-coding RNA 652)
- LOC100270804
- SCP2D1 (SCP2 sterol binding domain containing 1)
- SCP2D1-AS1 (SCP2D1 antisense RNA 1)
- DTD1 (D-aminoacyl-tRNA deacylase 1)
- LOC284788 (uncharacterized LOC284788)
- SLX4IP (SLX4 interacting protein)
- JAG1 (jagged canonical Notch ligand 1)
- MIR3156-3 (microRNA 3156-3)
- TMPRSS15 (transmembrane serine protease 15)
- CHODL (chondrolectin)
- SAMSN1 (SAM domain, SH3 domain and nuclear localization signals 1)
- USP25 (ubiquitin specific peptidase 25)
- C21orf91 (chromosome 21 open reading frame 91)
- ABCC13 (ATP binding cassette subfamily C member 13 (pseudogene))
- MIRLET7C (microRNA let-7c)
- MIR99A (microRNA 99a)
- ANKRD20A11P (ankyrin repeat domain 20 family member A11, pseudogene)
- POTED (POTE ankyrin domain family member D)
- BTG3 (BTG anti-proliferation factor 3)
- C21orf91-OT1 (C21orf91 overlapping transcript 1)
- HSPA13 (heat shock protein family A (Hsp70) member 13)
- LINC03147 (long independently transcribed non-coding RNA 3147)
- MIR125B2 (microRNA 125b-2)
- RBM11 (RNA binding motif protein 11)
- SAMSN1-AS1 (SAMSN1 antisense RNA 1)
- LOC388813
- CXADR (CXADR cell adhesion molecule)
- LINC01549 (long independently transcribed non-coding RNA 1549)
- LIPI (lipase I)
- NRIP1 (nuclear receptor interacting protein 1)
- SNORD74 (small nucleolar RNA, C/D box 74)
- OR52N5 (olfactory receptor family 52 subfamily N member 5)
- CCSER1 (coiled-coil serine rich protein 1)
- OR52N1 (olfactory receptor family 52 subfamily N member 1)
